actin crosslink formation
Sus scrofa, Gene Ontology annotations

The process in which two or more actin filaments are connected together by proteins that act as crosslinks between the filaments. The crosslinked filaments may be on the same or differing axes.

Identifier: GO:0051764
Synonyms: actin crosslinking; formation of actin crosslink
Parent terms: is a actin filament organization
Aspect: biological process
Evidence codes: IBA biological aspect of ancestor; IEA electronic annotation

Genes annotated directly (3):
- EFHD2 (EF-hand domain family member D2): involved in, IEA
- EPS8 (EGFR pathway substrate 8, signaling adaptor): involved in, IEA
- MARCKS (myristoylated alanine rich protein kinase C substrate): involved in, IEA

Genes annotated directly: involved in, IBA (8):
BAIAP2L1, BAIAP2L2, CNN1, CNN2, GAS2, GAS2L1, GAS2L2, GAS2L3
